Gene list: Short Snout MP:0000445
Species: Mus musculus
Database: Enrichr library MGI Mammalian Phenotype Level 4 2024
Set type: genes associated with a phenotype
Resource: http://www.informatics.jax.org/

Genes (132):
- Dnmt3b (DNA methyltransferase 3B)
- Col11a1 (collagen, type XI, alpha 1)
- Prkar1a (protein kinase, cAMP dependent regulatory, type I, alpha)
- Dnah5 (dynein, axonemal, heavy chain 5)
- Sh3pxd2b (SH3 and PX domains 2B)
- Hnrnph2 (heterogeneous nuclear ribonucleoprotein H2)
- Arsb (arylsulfatase B)
- Npr2 (natriuretic peptide receptor 2)
- Frem1 (Fras1 related extracellular matrix protein 1)
- Tmem107 (transmembrane protein 107)
- Opa3 (optic atrophy 3)
- Lrig3 (leucine-rich repeats and immunoglobulin-like domains 3)
- Dvl3 (dishevelled segment polarity protein 3)
- Prickle1 (prickle planar cell polarity protein 1)
- Prkra (protein kinase, interferon inducible double stranded RNA dependent activator)
- Xylt1 (xylosyltransferase 1)
- Robo1 (roundabout guidance receptor 1)
- Gusb (glucuronidase, beta)
- Slc7a7 (solute carrier family 7 (cationic amino acid transporter, y+ system), member 7)
- Ptk7 (PTK7 protein tyrosine kinase 7)
- Ltbp1 (latent transforming growth factor beta binding protein 1)
- Dnai1 (dynein axonemal intermediate chain 1)
- Baz1b (bromodomain adjacent to zinc finger domain, 1B)
- Hspg2 (perlecan (heparan sulfate proteoglycan 2))
- Vps25 (vacuolar protein sorting 25)
- Rreb1 (ras responsive element binding protein 1)
- Ift172 (intraflagellar transport 172)
- Asph (aspartate-beta-hydroxylase)
- Trip11 (thyroid hormone receptor interactor 11)
- Tbc1d32 (TBC1 domain family, member 32)
- Col11a2 (collagen, type XI, alpha 2)
- THUMPD3-AS1
- Tubb2b (tubulin, beta 2B class IIB)
- Trps1 (transcriptional repressor GATA binding 1)
- Arid5b (AT-rich interaction domain 5B)
- Spry2 (sprouty RTK signaling antagonist 2)
- Wiz (widely-interspaced zinc finger motifs)
- Igf2bp1 (insulin-like growth factor 2 mRNA binding protein 1)
- Irf6 (interferon regulatory factor 6)
- Chuk (conserved helix-loop-helix ubiquitous kinase)
- Six2 (sine oculis-related homeobox 2)
- Mir140 (microRNA 140)
- Adamts2 (ADAM metallopeptidase with thrombospondin type 1 motif 2)
- Alx4 (aristaless-like homeobox 4)
- Rit1 (Ras-like without CAAX 1)
- Hyal2 (hyaluronoglucosaminidase 2)
- Ednra (endothelin receptor type A)
- Wwp2 (WW domain containing E3 ubiquitin protein ligase 2)
- Mmp14 (matrix metallopeptidase 14 (membrane-inserted))
- Mmp2 (matrix metallopeptidase 2)
- Sirt1 (sirtuin 1)
- Tnfrsf11a (tumor necrosis factor receptor superfamily, member 11a, NFKB activator)
- Gldc (glycine decarboxylase)
- Fbln5 (fibulin 5)
- Pdgfrb (platelet derived growth factor receptor, beta polypeptide)
- Trpm6 (transient receptor potential cation channel, subfamily M, member 6)
- Apaf1 (apoptotic peptidase activating factor 1)
- Ahdc1 (AT hook, DNA binding motif, containing 1)
- Ihh (Indian hedgehog)
- Rai1 (retinoic acid induced 1)
- Hbs1l (Hbs1-like (S. cerevisiae))
- Tfap2a (transcription factor AP-2, alpha)
- Sox9 (SRY (sex determining region Y)-box 9)
- Ostm1 (osteopetrosis associated transmembrane protein 1)
- Tiparp (TCDD-inducible poly(ADP-ribose) polymerase)
- Satb2 (special AT-rich sequence binding protein 2)
- Itgb1bp1 (integrin beta 1 binding protein 1)
- Bpnt2 (3'(2'), 5'-bisphosphate nucleotidase 2)
- Fgfr3 (fibroblast growth factor receptor 3)
- Ryk (receptor-like tyrosine kinase)
- Nek1 (NIMA (never in mitosis gene a)-related expressed kinase 1)
- Otx2 (orthodenticle homeobox 2)
- Mia3 (MIA SH3 domain ER export factor 3)
- Dlg1 (discs large MAGUK scaffold protein 1)
- Nisch (nischarin)
- Kmt2a (lysine (K)-specific methyltransferase 2A)
- Gtf2ird1 (general transcription factor II I repeat domain-containing 1)
- Bmp5 (bone morphogenetic protein 5)
- Actn4 (actinin alpha 4)
- Prdm16 (PR domain containing 16)
- Vangl2 (VANGL planar cell polarity 2)
- Fos (Fos proto-oncogene, AP-1 transcription factor subunit)
- Lmna (lamin A)
- Ror2 (receptor tyrosine kinase-like orphan receptor 2)
- Acan (aggrecan)
- Jag1 (jagged 1)
- Fgfr2 (fibroblast growth factor receptor 2)
- Kdf1 (keratinocyte differentiation factor 1)
- Adamts6 (ADAM metallopeptidase with thrombospondin type 1 motif 6)
- Qsox1 (quiescin Q6 sulfhydryl oxidase 1)
- Schip1 (schwannomin interacting protein 1)
- Megf8 (multiple EGF-like-domains 8)
- Fgfr1 (fibroblast growth factor receptor 1)
- Sfn (stratifin)
- Pthlh (parathyroid hormone-like peptide)
- Frem2 (Fras1 related extracellular matrix protein 2)
- Pds5b (PDS5 cohesin associated factor B)
- Fgf6 (fibroblast growth factor 6)
- Plxnd1 (plexin D1)
- Alx1 (ALX homeobox 1)
- Rpl38 (ribosomal protein L38)
- Tmco1 (transmembrane and coiled-coil domains 1)
- Ltbp3 (latent transforming growth factor beta binding protein 3)
- Vdr (vitamin D (1,25-dihydroxyvitamin D3) receptor)
- Col2a1 (collagen, type II, alpha 1)
- Hic1 (hypermethylated in cancer 1)
- Alkbh1 (alkB homolog 1, histone H2A dioxygenase)
- Wnt5a (WNT family member 5A)
- E2f4 (E2F transcription factor 4)
- Cdk2ap1 (cyclin dependent kinase 2 associated protein 1)
- Lpar1 (lysophosphatidic acid receptor 1)
- Lrp2 (low density lipoprotein receptor-related protein 2)
- Dock1 (dedicator of cytokinesis 1)
- Hapln1 (hyaluronan and proteoglycan link protein 1)
- Dyrk2 (dual-specificity tyrosine phosphorylation regulated kinase 2)
- Pth1r (parathyroid hormone 1 receptor)
- Gtf2i (general transcription factor II I)
- Inppl1 (inositol polyphosphate phosphatase-like 1)
- Foxc1 (forkhead box C1)
- Fbxo11 (F-box protein 11)
- Slc35d1 (solute carrier family 35 (UDP-glucuronic acid/UDP-N-acetylgalactosamine dual transporter), member D1)
- Idua (iduronidase, alpha-L)
- Bcl2 (B cell leukemia/lymphoma 2)
- Dlx5 (distal-less homeobox 5)
- Ddr2 (discoidin domain receptor family, member 2)
- Pax6 (paired box 6)
- Pfas (phosphoribosylformylglycinamidine synthase (FGAR amidotransferase))
- Crebbp (CREB binding protein)
- Sh3pxd2a (SH3 and PX domains 2A)
- Msx1 (msh homeobox 1)
- Mdga2 (MAM domain containing glycosylphosphatidylinositol anchor 2)
- Hesx1 (homeobox gene expressed in ES cells)
